Disease: Malignant Hypothermia
Species: Homo sapiens
Database: Rat Genome Database disease ontology annotations
Identifier: DOID:9002119
Synonyms: Hypothermia due to anesthetic; Malignant hypothermia due to anesthesia
Parent terms: is a Hypothermia
Evidence codes: IAGP association of genotype and phenotype

Genes annotated directly (1):
- RYR1 (ryanodine receptor 1): IAGP from ClinVar PMID:14732627; IAGP from ClinVar PMID:16917943; IAGP from ClinVar PMID:18253926; 2 more
